# White Adipose Tissue Inflammation MP:0031602

Organism: Mus musculus
Source: Enrichr library MGI Mammalian Phenotype Level 4 2024
Set type: genes associated with a phenotype
Resource: http://www.informatics.jax.org/

Genes (10):
- Ddit3 (DNA-damage inducible transcript 3)
- Rhbdf2 (rhomboid 5 homolog 2)
- Prkag2 (protein kinase, AMP-activated, gamma 2 non-catalytic subunit)
- Prxl2a (peroxiredoxin like 2A)
- Mc4r (melanocortin 4 receptor)
- SERPINA3
- Osmr (oncostatin M receptor)
- Nlrp3 (NLR family, pyrin domain containing 3)
- Retnlb (resistin like beta)
- Lepr (leptin receptor)
